Organism: Mus musculus
Source: miEAA, miRWalk GO mature

microRNAs (4):
mmu-let-7b-5p, mmu-miR-541-5p, mmu-miR-340-5p, mmu-miR-425-5p

microRNA set: GO0061351 neural precursor cell proliferation
